TSHZ2 (teashirt zinc finger homeobox 2)
Homo sapiens, DoRothEA, low-confidence levels D and E

Confidence scale: A (highest, curated) to E (lowest, predicted from motifs or co-expression)

Confidence E, positive mode of regulation (563):
ABCA10, ABCA8, ABCA9, ABCC9, ABCD4, ABI2, ABI3BP, ACKR1, ACSS3, ADAM19, ADAM33, ADAMTS10, ADAMTSL3, ADD2, ADD3, ADGRA2, AEBP1, AHR, AIDA, ALPK1, ANK2, ANKRD29, ANKRD6, ANTXR1, APOL1,
APOL6, ARAP2, ARHGAP15, ARHGAP22, ARHGEF10, ARHGEF3, ARID5B, ARK2C, ARL10, ARL15, ARSJ, ATP10D, ATP1B2, ATP2B4, ATP8B4, B3GALNT1, BACE2, BDKRB1, BDKRB2, BEND6, BICC1, BOC, BRSK1, BST2, BTG1,
BTN3A1, BTN3A3, C12orf60, C14orf132, C1QTNF3, C1R, C1RL, C1S, C2, C2CD2, C3, C7, CA5B, CACHD1, CACNA2D3, CACNB4, CADM3, CAMK2N1, CARD16, CASP1, CASP4, CBFA2T3, CCDC102B, CCDC80, CCND2,
CCSER1, CD200, CD247, CD34, CD40, CD81, CDC42EP5, CDH11, CDH13, CDK6, CEP112, CERS1, CERS5, CFAP96, CFH, CFI, CGAS, CGREF1, CHIC1, CHODL, CHRD, CHST9, CIITA, CLDN11, CLEC1A,
CLEC2B, CLIC2, CLSTN2, CLSTN3, CMTM3, CNPPD1, CNRIP1, COL12A1, COL28A1, COL6A2, COLEC12, CPNE5, CPNE8, CPQ, CPT1C, CPXM2, CRABP2, CRLF3, CRMP1, CTSK, CXCL12, CXCL14, CXCL16, CYBRD1, CYGB,
CYP27C1, CYP7B1, CYRIA, DACT1, DCN, DDR2, DENND2A, DEPP1, DIAPH2, DIPK2B, DKK3, DLL4, DNM3, DOCK10, DOCK4, DOCK6, DOK5, DOK6, DPYD, DPYSL2, DPYSL3, DTWD1, DZIP1, EBF1, EBF2,
ECM2, EDA, EEF1AKMT3, EEIG2, EFEMP1, EGFLAM, ELK3, ELK4, EMILIN2, ENTPD1, EPB41L2, EPHA3, ETV1, EVC2, FAM107B, FAM171B, FAM20A, FAM234B, FAM43B, FAP, FAS, FBLN1, FBXL7, FBXO17, FGF10,
FGF14, FGF7, FKBP10, FLI1, FLRT2, FLT3LG, FLT4, FNBP1L, FOXP1, FRMD6, FRMPD3, FST, FSTL1, FXYD5, GABBR1, GALNT16, GBP1, GBP2, GBP3, GBP4, GEM, GFRA1, GIMAP2, GIMAP5, GLIS2,
GLIS3, GLT8D2, GNA14, GNB5, GNG11, GPNMB, GPR155, GPR162, GPR26, GPX8, GREM1, GRIA1, GXYLT2, GYPC, HELB, HGF, HIC1, HLA-DPA1, HLA-E, HMCN1, HOXB2, HOXB3, HOXB4, HOXC4, HOXD9,
HTRA1, HTRA3, HYCC1, IFI16, IGDCC4, IGF1, IGF2, IGFBP3, IGFBP7, IL17RD, IL33, IL3RA, INPP5D, INSRR, ISLR, ITGB1BP1, ITM2A, JAM2, KATNBL1, KAZN, KCND2, KCNE4, KCNK2, KCNT2, KCTD17,
KIAA1755, KIF3C, KSR1, LAYN, LCA5, LDB2, LEPR, LGALS3, LHFPL2, LHFPL6, LOXL3, LPAR1, LPAR6, LPCAT2, LRFN5, LRRC4C, LRRC55, LRRN2, LRRN4CL, LSAMP, LTBP3, LTBP4, LUM, LVRN, LXN,
LY9, LY96, MAF, MAML2, MAN1C1, MARCKS, MCC, MCTP1, MCUB, MDGA1, MEOX2, MFAP4, MGP, MID1, MIMS2, MLKL, MMP16, MMP17, MMP2, MORC4, MOXD1, MPZL1, MRC2, MX2, MYO1B,
N4BP2L1, NAB1, NAV1, NBL1, NCOA7, NDRG1, NFASC, NFIA, NFIB, NGFR, NLGN2, NLRP1, NOVA1, NOX4, NPAS3, NR2F1, NR2F2, NR5A2, NRN1, NRP1, NRP2, NRXN2, NT5E, NTM, NYNRIN,
OAF, OAZ2, OGN, OLFML1, OPCML, OSBPL10, OSMR, OSR2, P2RX7, P3H1, P3H3, PAK3, PALM, PAMR1, PARP9, PCDH18, PCDHB15, PCED1A, PDE10A, PDE1A, PDGFRA, PDGFRB, PDGFRL, PEAR1, PHACTR1,
PHF24, PI16, PID1, PIEZO2, PIGS, PKNOX2, PLA2G4A, PLA2R1, PLAGL1, PLBD1, PLCB1, PLCB4, PLEKHA2, PLEKHG1, PLEKHH2, PLOD2, PLPPR4, PLSCR4, PLXDC1, PLXDC2, PLXNC1, PNMA2, PODN, POGLUT2, PPFIBP1,
PPM1M, PPP1R3G, PRCP, PRDM8, PRICKLE1, PRKCA, PROCR, PROX1, PRR5L, PRRG3, PRRX1, PRRX2, PSD3, PTGER4, PTGES, PTGFRN, PTHLH, PTN, PTPRA, PTPRN2, QKI, RAB3IL1, RALGPS2, RAPGEF3, RARRES1,
RARRES2, RASA2, RASGRF2, RBMS1, RBMS3, RCN3, RECK, RGS11, RHBDL3, RHOJ, RIN2, RNF130, RNF144A, ROBO3, RSPO3, RTN4RL2, RUNX2, SAMD5, SAMD9L, SDC2, SECTM1, SEL1L3, SEMA4C, SEMA5A, SEMA6A,
SEPTIN6, SEPTIN8, SERPINE2, SERPINI1, SETD7, SFRP1, SFRP2, SFRP4, SGCE, SH3KBP1, SH3PXD2A, SHANK1, SHE, SIRPA, SKAP2, SLC10A6, SLC16A14, SLC16A2, SLC16A4, SLC17A7, SLC22A17, SLC2A10, SLC2A3, SLC35F2, SLC35G2,
SLC43A3, SLC9A9, SLCO3A1, SLFN11, SMAD3, SNCAIP, SNED1, SNX33, SOCS5, SP100, SP110, SP140, SP140L, SPACA6, SPRED1, SPRY1, SPTBN1, SRGAP2C, SRRM3, SSBP2, SSC5D, ST6GALNAC6, ST8SIA4, STAMBPL1, STAT4,
STAT6, STEAP2, STING1, STK32B, STMN3, STOM, STON1, STXBP1, SULF1, SULF2, SULT1C4, SV2A, SV2B, SYNE3, TACR1, TALDO1, TBC1D19, TBX18, TBX19, TCEAL7, TCF4, TCF7, TDRD10, TEAD2, TENM4,
TGFB3, THBS2, THSD1, THSD7A, TIAM1, TIMP2, TLL1, TMEM100, TMEM176A, TMEM176B, TMEM200A, TMEM200C, TMEM221, TMEM243, TMEM255A, TMEM273, TMEM45A, TMEM98, TMOD2, TNFAIP2, TNFSF13B, TNNT3, TNXB, TPST1, TRANK1,
TRIM46, TRIM5, TRO, TRPS1, TSHZ3, TTBK2, TTC28, TTC39C, TUB, TULP3, TUSC3, TVP23A, TWIST1, TXLNB, UBE2L6, UNC5C, VASH2, VAT1, VCAM1, VCAN, VEGFC, VEGFD, VIM, VWA5A, WWTR1,
XAF1, XPNPEP2, YPEL4, ZBTB10, ZCCHC24, ZEB2, ZFP36L1, ZFPM2, ZMAT3, ZNF250, ZNF286A, ZNF385D, ZNF521
